Organism: Homo sapiens
Source: Gene Ontology annotations
Aspect: biological process
Evidence codes: IEA electronic annotation

Genes annotated directly (1):
- EPM2A (EPM2A glucan phosphatase, laforin): involved in, IEA

Further genes annotated to more specific terms (124):
ACP4, ADARB1, ADIPOQ, AGT, AIDA, AKT1S1, ANKLE2, APC, ARPP19, ATG14, C9orf72, CACTIN, CADM4, CD300A, CDK5RAP1, CDK5RAP3, CDKN1A, CDKN2A, CEACAM1, CEP43, CEP85, CHMP6, CHP1, CIB1, CNKSR3,
CORO1C, DAPK1, DBNDD2, DEFB114, DEPTOR, DMTN, DNAJA1, DNAJC3, DRD2, DUSP7, DYNLL1, ERRFI1, FBLN1, FKBP8, GADD45A, GCKR, GPRC5A, GSKIP, HIPK3, HNRNPU, IBTK, IFT54, IGFBP3, IL2RG, IL7,
IL7R, INCA1, INHA, INHBA, INPP5K, INSM1, ITGB1BP1, KLHL31, LATS1, LATS2, LYN, MAPK8IP1, MAST3, MIDN, MT-RNR1, MYCNOS, NIBAN1, NLRP2B, NOLC1, NPPA, NPRL2, PAQR3, PARD3, PARP14, PDCD4,
PGR, PIBF1, PKIA, PPIA, PPM1E, PPP1R15B, PRDX3, PRKDC, PRKN, PRR5L, PTEN, PTK6, PTPN1, PTPN13, PTPN2, PTPN22, PTPRC, PTPRJ, PYCARD, RASSF2, RB1, RGS14, RTRAF, SAMSN1, SFN,
SFRP1, SFRP2, SIRT1, SIRT2, SLIT2, SNX6, SOCS4, SOCS5, SRCIN1, STK38, TAF7, TARBP2, TARDBP, TFAP4, THY1, TSG101, TTC36, URI1, VPS25, YWHAG, ZBED3, ZC3H12A, ZFYVE28, ZGPAT

GO term: negative regulation of phosphate metabolic process
Any process that stops, prevents, or reduces the frequency, rate or extent of the chemical reactions and pathways involving phosphates.
Identifier: GO:0045936
Synonyms: down regulation of phosphate metabolic process; down-regulation of phosphate metabolic process; downregulation of phosphate metabolic process; negative regulation of phosphate metabolism
Parent terms: is a negative regulation of metabolic process
Regulates: negatively regulates phosphate-containing compound metabolic process
Child terms with annotated genes: negative regulation of dephosphorylation (8); negative regulation of phosphorylation (118)
